Relations of Homo sapiens RRP7BP in curated interaction databases, through Pathway Commons

RRP7BP interacts with MYC (BioGRID) [PMID 35013218]; NR3C1 (BioGRID) [PMID 31182584]; YTHDC1 (BioGRID) [PMID 34048709].